microRNA set: TCF7L1
Species: Homo sapiens
Database: miEAA, miRTarBase mature

microRNAs (5):
- hsa-miR-429
- hsa-miR-200b-3p
- hsa-miR-141-3p
- hsa-miR-200a-3p
- hsa-miR-200c-3p
